Structure: Eara
Species: Caenorhabditis elegans
Database: Alliance of Genome Resources curated wild-type expression
Description: embryonic cell
Identifier: WBbt:0006161
Parent terms: is a E lineage cell; is a embryonic cell

Genes expressed here (10):
- nhr-79 (Nuclear hormone receptor family member nhr-79;Nuclear receptor domain-containing protein): (Nematoda Life Stage, in situ reporter) PMID:11997343
- elt-2 (Transcription factor elt-2): (Nematoda Life Stage, in situ reporter) PMID:9659934; (Nematoda Life Stage, RNA in situ) PMID:9659934; 1 more
- srh-2 (G protein-coupled receptor;Serpentine Receptor, class H): (Nematoda Life Stage, immunohistochemistry) PMID:7781887
- rsks-1 (Ribosomal protein S6 kinase beta): (Nematoda Life Stage, in situ reporter) PMID:11997343
- unc-32 (V-type proton ATPase 116 kDa subunit a 1): (Nematoda Life Stage, in situ reporter) PMID:7581455
- F53H8.3 (Major facilitator superfamily (MFS) profile domain-containing protein): (Nematoda Life Stage, in situ reporter) PMID:11997343
- med-1 (GATA-type domain-containing protein): (Nematoda Life Stage, in situ reporter) PMID:11463373
- pha-4 (Defective pharyngeal development protein 4): (Nematoda Life Stage, in situ reporter) PMID:18587405; (Nematoda Life Stage, RNA in situ) PMID:8812130
- hlh-2 (Helix-loop-helix protein hlh-2): (Nematoda Life Stage, immunohistochemistry) PMID:9187144
- F22B7.9 (uncharacterized protein): (Nematoda Life Stage, in situ reporter) PMID:7581455
